Disease: choroideremia-deafness-obesity syndrome
Species: Homo sapiens
Database: GenCC gene-disease validity submissions
Identifier: MONDO:0010558

Genes (1):
- POU3F4 (POU class 3 homeobox 4): supportive (x-linked, Orphanet) PMID:17935254
